CD209 (DC-SIGN) Signaling R-HSA-5621575
Homo sapiens, Enrichr library Reactome 2022

Set type: genes taking part in a curated pathway
Resource: https://reactome.org/download-data

Genes (20):
ICAM2, ICAM3, PRKCA, ARHGEF7, CREBBP, NFKB1, NRAS, PKN1, CD209, HRAS, LYN, FYN, EP300, PKN2, RELA, PRKACG, RELB, RPS6KA5, PRKACB, RNASE3
